Organism: Danio rerio
Source: Gene Ontology annotations
Aspect: biological process
Evidence codes: IBA biological aspect of ancestor; IDA direct assay; IEA electronic annotation; ISS sequence or structural similarity

Genes annotated directly (4):
- cd209 (CD209 molecule): acts upstream of or within, IDA PMID:19890038
- cd7al (cd7 antigen-like): involved in, IEA
- gpr183a (G protein-coupled receptor 183a): involved in, ISS
- si:ch211-165d12.4 (si:ch211-165d12.4): involved in, IEA

Genes annotated directly: involved in, IBA (5):
- ifnphi3 (interferon phi 3)
- syk (spleen tyrosine kinase)
- ifng1r (interferon gamma related)
- bcl10 (BCL10 immune signaling adaptor)
- rag1 (recombination activating 1)

Further genes annotated to more specific terms (10):
batf, c1qc, il2rb, il2rgb, prf1.5, prf1.7, rnf168, rnf8, sanbr, si:ch211-180a12.2

GO term: adaptive immune response
An immune response mediated by cells expressing specific receptors for antigens produced through a somatic diversification process, and allowing for an enhanced secondary response to subsequent exposures to the same antigen (immunological memory).
Identifier: GO:0002250
Synonyms: acquired immune response; immune memory response
Parent terms: is a immune response
Child terms with annotated genes: adaptive immune response based on somatic recombination of immune receptors built from immunoglobulin superfamily domains (10)
